Disease: autosomal recessive limb-girdle muscular dystrophy type 2E
Species: Rattus norvegicus
Database: Rat Genome Database disease ontology annotations
Description: An autosomal recessive limb-girdle muscular dystrophy that has material basis in homozygous or compound heterozygous mutation in the gene encoding beta-sarcoglycan (SGCB) on chromosome 4q12.
Identifier: DOID:0110279
Synonyms: autosomal recessive limb-girdle muscular dystrophy 4; beta-sarcoglycan limb-girdle muscular dystrophy; beta-sarcoglycanopathy; LGMD2E; LGMDR4; limb-girdle muscular dystrophy due to beta-sarcoglycan deficiency
Parent terms: is a autosomal recessive limb-girdle muscular dystrophy
Evidence codes: ISO sequence orthology; ISS sequence or structural similarity

Genes annotated directly (1):
- Sgcb (sarcoglycan, beta): ISO from CTD; ISO from OMIM; ISO from ClinVar PMID:10660328; 2 more | treatment, ISO PMID:28284983
